Organism: Caenorhabditis elegans
Source: WormEnrichr library GO Biological Process GeneRIF Predicted zscore
Set type: genes predicted for the term from their co-expression with genes already linked to it

Genes (200):
aagr-4, AC3.5, ace-2, acn-1, acox-1.4, acox-1.6, acs-20, acs-5, acy-3, adt-2, alh-3, alp-1, ampd-1, atn-1, B0303.11, bas-1, bli-3, blmp-1, bus-5, C05D12.3, C14H10.3, C18B2.5, C23H3.2, C34F6.10, C52D10.3,
catp-7, cdap-2, cdh-10, cdh-12, cest-31, cfh-1, copa-1, copb-1, copb-2, cpna-1, csq-1, ctsa-2, cyp-42A1, dapk-1, dct-6, dec-7, dhcr-24, dnbp-1, dpy-18, dre-1, dsc-4, eat-17, eef-1A.2, eelo-2, elo-3,
emb-9, epg-3, eps-8, erm-1, exc-15, F01G10.10, F07A11.4, F09B12.3, F38B6.4, F54D1.6, F55H12.3, F56D3.1, F56D5.6, F56F10.1, fard-1, fdgt-1, fkb-3, fozi-1, fshr-1, gas-1, gba-1, gbf-1, gck-3, gcp-2.1, gei-1,
ges-1, glt-1, gly-5, gly-8, gon-1, gon-2, got-1.2, grd-1, grh-1, H42K12.3, haf-4, haf-9, hir-1, hpo-34, hrg-11.3, hum-6, hyl-2, ifb-1, inx-16, irg-7, itr-1, itx-1, K02F3.2, K03B8.6, kcc-1,
ketn-1, klf-1, kola-2, kola-5, let-805, lgc-22, lrp-1, mans-2, maph-1.1, math-26, mca-3, mct-3, mct-4, mlt-10, mlt-8, mlt-9, mrp-1, mrp-3, mua-3, mua-6, myrf-1, nas-37, ncr-1, nep-17, nep-2,
nep-22, nhr-41, nhx-8, nra-4, oac-46, pan-1, pat-2, pcp-1, pcp-3, pcp-4, pes-7, pezo-1, pfas-1, pgm-2, pgp-3, phy-2, pmp-4, pod-2, ptc-3, ptr-11, ptr-14, ptr-16, ptr-18, ptr-21, ptr-24,
R07E3.1, R09H10.5, R148.3, rig-6, rskn-2, scav-1, sdha-1, sec-23, sec-24.1, sma-5, smp-2, spin-1, spl-3, sqt-1, sqt-2, srf-3, strt-10, sups-1, T03D8.6, T04B8.5, T08G2.2, T10H10.2, T16G12.1, T21C9.6, T27A10.6,
tag-123, tbc-14, tdo-2, tep-1, test-1, tub-2, tyr-6, ucr-2.2, unc-52, uso-1, vab-19, vha-6, wdr-62, xdh-1, Y16B4A.2, Y32F6B.1, Y38F2AR.12, Y39A1A.22, Y41D4A.4, Y43F4A.1, Y46G5A.29, Y54F10AM.8, Y65B4BL.1, Y71G12B.25, zipt-2.1

Gene set: UDP metabolic process (GO:0046048)
